Organism: Homo sapiens
Source: Alliance of Genome Resources disease annotations
Evidence codes: IAGP association of genotype and phenotype

Associated genes (1):
- DYSF (dysferlin): implicated, IAGP

Disease: distal myopathy with anterior tibial onset
A distal myopathy that is characterized by onset at 14-28 years of age starting first in the anterior tibial muscles and involving both upper and lower proximal muscles that has material basis in homozygous mutation in the gene encoding dysferlin (DYSF) on chromosome 2p13.
Identifier: DOID:0111187
Synonyms: distal muscular dystrophy with anterior tibial onset; DMAT
Parent terms: is a autosomal recessive disease; is a distal myopathy
